inner mitochondrial membrane protein complex
Drosophila melanogaster, Gene Ontology annotations

Any protein complex that is part of the inner mitochondrial membrane.

Identifier: GO:0098800
Parent terms: is a membrane protein complex; is a mitochondrial protein-containing complex; part of mitochondrial inner membrane
Child terms with annotated genes: PAM complex, Tim23 associated import motor (7); TIM23 mitochondrial import inner membrane translocase complex (20); m-AAA complex (3); i-AAA complex (1); heterotetrameric polyprenyl diphosphate synthase complex (2); mitochondrial prohibitin complex (2); mitochondrial inner membrane peptidase complex (2); TIM22 mitochondrial import inner membrane insertion complex (6); MICOS complex (11); mitochondrial complex I intermediate assembly complex (5); uniplex complex (5); mitochondrial pyruvate carrier complex (3)
Aspect: cellular component
Evidence codes: IBA biological aspect of ancestor; NAS non-traceable author statement

Genes annotated directly (4):
- CG32832 (uncharacterized protein): part of, IBA
- CG9396 (uncharacterized protein): part of, NAS PMID:37366179; IBA
- CG9399 (uncharacterized protein): part of, IBA
- Mpc1 (Mitochondrial pyruvate carrier): part of, NAS PMID:37366179

Further genes annotated to more specific terms (56):
- Afg3l2 (AFG3 like matrix AAA peptidase subunit 2)
- blp (black pearl)
- CG11110 (uncharacterized protein)
- CG11779 (uncharacterized protein)
- CG12479 (uncharacterized protein)
- CG13392 (uncharacterized protein)
- CG13564 (uncharacterized protein)
- CG1409 (uncharacterized protein)
- CG14270 (uncharacterized protein)
- CG14929 (uncharacterized protein)
- CG15296 (uncharacterized protein)
- CG1724 (uncharacterized protein)
- CG31229 (uncharacterized protein)
- CG32727 (uncharacterized protein)
- CG41128 (uncharacterized protein)
- CG43327 (uncharacterized protein)
- CG43328 (uncharacterized protein)
- CG4627 (uncharacterized protein)
- CG4704 (uncharacterized protein)
- CG6878 (uncharacterized protein)
- CG7382 (uncharacterized protein)
- CG7394 (uncharacterized protein)
- CG9240 (uncharacterized protein)
- Chchd3 (Coiled-coil-helix-coiled-coil-helix domain containing 3)
- CIA30 (Complex I intermediate-associated protein, 30 kDa)
- Dd (Dullard)
- ECSIT (ECSIT)
- Egm (Enigma)
- EMRE (Essential MCU regulator)
- Hsc70-5 (Heat shock protein 70 cognate 5)
- MCU (Mitochondrial calcium uniporter)
- Mic26-27 (MICOS subunit 26/27)
- MICU1 (Mitochondrial calcium uptake 1)
- MICU3 (Mitochondrial calcium uptake 3)
- Mitofilin (mitofilin)
- Mulk (Multi-substrate lipid kinase)
- Pdss2 (Decaprenyl diphosphate synthase subunit 2)
- Phb1 (Prohibitin 1)
- Phb2 (Prohibitin 2)
- QIL1 (QIL1)
- qless (qless)
- Roe1 (Roe1)
- Spg7 (Paraplegin)
- Tim10 (Translocase of inner membrane 10)
- Tim17a1 (Tim17a1)
- Tim17a2 (Tim17a2)
- Tim17b (Translocase of the inner mitochondrial membrane 17b)
- Tim17b1 (Tim17b1)
- Tim17b2 (Translocase inner membrane 17)
- Tim23 (Translocase of inner mitochondrial membrane 23)
- Tim9a (Tim9a)
- Tim9b (Translocase of inner membrane 9b)
- ttm2 (tiny tim 2)
- ttm3 (tiny tim 3)
- ttm50 (tiny tim 50)
- YME1L (YME1 like ATPase)
